Organism: Homo sapiens
Source: Enrichr library PFOCR Pathways 2023
Set type: genes read from a pathway figure of a published paper
Resource: https://pfocr.wikipathways.org/

Genes (9):
- AKT1 (AKT serine/threonine kinase 1)
- BRCA2 (BRCA2 DNA repair associated)
- EMSY (EMSY transcriptional repressor, BRCA2 interacting)
- IFNAR1 (interferon alpha and beta receptor subunit 1)
- IFNAR2 (interferon alpha and beta receptor subunit 2)
- IRF9 (interferon regulatory factor 9)
- JAK1 (Janus kinase 1)
- STAT2 (signal transducer and activator of transcription 2)
- TYK2 (tyrosine kinase 2)

Set: PMC3309773 F7
Study: PMC3309773
